# Gastrointestinal Hemorrhage MP:0000465

Organism: Mus musculus
Source: Enrichr library MGI Mammalian Phenotype Level 4 2024
Set type: genes associated with a phenotype
Resource: http://www.informatics.jax.org/

Genes (24):
Pglyrp1, Zfp385a, Nfatc1, Apc, Pglyrp2, Itga2b, THUMPD3-AS1, Il6st, Itgb3, Il18, Mgat2, Pglyrp4, Clic5, Trp73, Acvrl1, Pglyrp3, Kitl, Muc2, GULOP, Foxp3, Fermt3, Slc12a2, Ctnnb1, Fes
